# emericellamide biosynthetic process

Organism: Aspergillus nidulans FGSC A4
Source: Gene Ontology annotations
Aspect: biological process
Evidence codes: IMP mutant phenotype

The chemical reactions and pathways resulting in the formation of emericellamide.

Genes annotated directly (6):
- easA: acts upstream of or within, IMP PMID:18559263
- easB: involved in, IMP PMID:18559263
- easC: acts upstream of or within, IMP PMID:18559263
- easD: acts upstream of or within, IMP PMID:18559263
- orsA: acts upstream of or within, IMP PMID:21658102
- stcA: acts upstream of or within, IMP PMID:21658102

Identifier: GO:1900557
Synonyms: emericellamide anabolism; emericellamide biosynthesis; emericellamide formation; emericellamide synthesis
Parent terms: is a lipid biosynthetic process; is a secondary metabolite biosynthetic process; is a depsipeptide biosynthetic process; is a lactam biosynthetic process; is a lactone biosynthetic process
Child terms with annotated genes: emericellamide A biosynthetic process (3)
